# Airway smooth muscle cell, Bronchial vessel

Organism: Homo sapiens
Source: CellMarker 2.0
Tissue: Bronchial vessel
Condition: normal

Marker genes (5):
- ACTA2 (actin alpha 2, smooth muscle): experiment (PMID 33208946)
- CNN1 (calponin 1): experiment (PMID 33208946)
- DES (desmin): experiment (PMID 33208946)
- LGR6 (leucine rich repeat containing G protein-coupled receptor 6): experiment (PMID 33208946)
- TAGLN (transgelin): experiment (PMID 33208946)

Papers: A molecular cell atlas of the human lung from single-cell RNA sequencing. Nature 2020 (PMID 33208946)
